Laryngeal papilloma
Homo sapiens, Human Phenotype Ontology gene annotations

A wart-like lesion (papilloma, i.e., benign epithelial tumors that are caused by infection with the human papilloma virus) located on the larynx.

Identifier: HP:0033001
Synonyms: Laryngeal papillomas; Laryngeal papillomatosis
Parent terms: is a Neoplasm of the larynx

Genes with this phenotype in their diseases (2):
- PORCN (porcupine O-acyltransferase): focal dermal hypoplasia (OMIM:305600)
- NLRP1 (NLR family pyrin domain containing 1): recurrent respiratory papillomatosis (OMIM:618803, 2/2); autoinflammation with arthritis and dyskeratosis (OMIM:617388, 1/3)
